Organism: Rattus norvegicus
Source: miEAA, GO Annotations indirect mature

microRNAs (1):
rno-let-7d-5p

microRNA set: isoquinoline alkaloid metabolic process (GO:0033076)
